Disease: developmental and epileptic encephalopathy 92
Species: Homo sapiens
Database: Rat Genome Database disease ontology annotations
Description: A developmental and epileptic encephalopathy characterized by onset of seizures in infancy or early childhood, global developmental delay and variable intellectual disability that has material basis in heterozygous mutation in the GABRB2 gene on chromosome 5q34.
Identifier: DOID:0080471
Synonyms: DEE92; IECEE2; infantile or early childhood epileptic encephalopathy 2
Parent terms: is a autosomal dominant disease; is a developmental and epileptic encephalopathy
Evidence codes: IAGP association of genotype and phenotype

Genes annotated directly (2):
- GABRB2 (gamma-aminobutyric acid type A receptor subunit beta2): IAGP from ClinVar; IAGP from OMIM; IAGP from ClinVar PMID:25741868; 2 more
- KMT2C (lysine methyltransferase 2C): IAGP from ClinVar PMID:25741868
